Organism: Homo sapiens
Source: DisGeNET, all sources
Class: Disease or Syndrome

Score 0.3 or more (6):
GLI3, CIBAR1, KIAA0825, ZNF141, CCND2, IQCE

Score below 0.1, mostly text-mined (14):
ACP3, DACH1, ELN, GLI1, HOXD13, REG3A, ASAP2, PSTPIP1, MRPS30, PAPOLA, PDAP1, TUSC2, ASAP1, MTPAP

Disease: Postaxial polydactyly type A
UMLS: C3887487
